cel-miR-2217
Caenorhabditis elegans, TargetScan Worm 6.2

Method: predicted from conserved seed matches in 3' UTRs; 8mer sites are usually the strongest, then 7mer-m8 and 7mer-A1

Predicted targets with a conserved site (10):
- cal-2 (EF-hand domain-containing protein)
- egl-30 (Guanine nucleotide-binding protein subunit alpha)
- F27C1.2 (Copper transport protein)
- flp-16 (GQTFVRF-amide)
- igcm-1 (B-cell receptor CD22-like)
- mrps-6 (Small ribosomal subunit protein bS6m)
- nlp-67 (Neuropeptide-Like Protein)
- rad-51 (DNA repair protein RAD51 homolog)
- tsp-14 (Tetraspanin-14)
- ulp-4 (Ubiquitin-like protease 4)
